Organism: Homo sapiens
Source: Enrichr library DisGeNET
Set type: genes associated with a disease
Resource: https://www.disgenet.org

Genes (32):
A2ML1, BRAF, DCR, DHCR7, DHODH, EYA1, HOXA13, HRAS, KAT6B, KDM6A, KMT2D, KRAS, LZTR1, NRAS, PAX1, PIGL, PTPN11, RAB3GAP1, RAB3GAP2, RAF1, RAP1A, RAP1B, RASA2, RB1, RIT1,
RRAS, SALL4, SLC25A24, SLURP1, SMARCAD1, SOS1, SOS2

Gene set: Abnormal dermatoglyphic pattern
